Organism: Homo sapiens
Source: miEAA, NPInter precursor

microRNAs (7):
hsa-mir-222, hsa-mir-181d, hsa-mir-216b, hsa-mir-30c-1, hsa-mir-411, hsa-mir-448, hsa-mir-181c

microRNA set: RCHY1
